Organism: Homo sapiens
Source: miEAA, miRWalk GO mature

microRNAs (39):
- hsa-miR-125b-5p
- hsa-miR-20a-5p
- hsa-miR-124-3p
- hsa-miR-330-5p
- hsa-miR-378a-3p
- hsa-miR-130a-3p
- hsa-miR-23b-3p
- hsa-miR-92a-3p
- hsa-miR-17-3p
- hsa-miR-9-5p
- hsa-miR-132-3p
- hsa-miR-130b-3p
- hsa-miR-675-5p
- hsa-miR-125a-5p
- hsa-miR-192-5p
- hsa-miR-148b-3p
- hsa-miR-30c-5p
- hsa-miR-30b-5p
- hsa-miR-199a-5p
- hsa-miR-17-5p
- hsa-miR-335-5p
- hsa-miR-223-3p
- hsa-miR-106a-5p
- hsa-miR-505-3p
- hsa-miR-99a-5p
- hsa-miR-193b-3p
- hsa-miR-24-2-5p
- hsa-miR-103a-3p
- hsa-miR-93-5p
- hsa-miR-375-3p
- hsa-miR-212-3p
- hsa-miR-346
- hsa-miR-215-5p
- hsa-miR-149-5p
- hsa-miR-106b-5p
- hsa-miR-100-5p
- hsa-miR-21-5p
- hsa-miR-26a-5p
- hsa-miR-26b-5p

microRNA set: GO0045651 positive regulation of macrophage differentiation
